Organism: Homo sapiens
Source: Harmonizome dataset GO Cellular Component Annotations 2015
Set type: cellular component

Genes (1):
- PI4K2A (phosphatidylinositol 4-kinase type 2 alpha)

Gene set: host cell presynaptic membrane
A specialized area of membrane of the host axon terminal that faces the plasma membrane of the host neuron or muscle fiber with which the axon terminal establishes a synaptic junction; many host synaptic junctions exhibit structural presynaptic characteristics, such as conical, electron-dense internal protrusions, that distinguish it from the remainder of the axon plasma membrane. (Gene Ontology, GO_0044231)
Link: http://amigo.geneontology.org/amigo/term/GO:0044231
